Transcription factor: INSM2 (INSM transcriptional repressor 2)
Species: Homo sapiens
Database: ChEA3 tissue library, circulatory
Content: genes co-expressed with the factor in samples of this tissue

Co-expressed genes (300):
C1QL1, VSTM1, C1QL4, CDRT15P10, KREMEN2, CATSPERZ, KRT8, RASGEF1C, FBXO2, TINAG, MNX1, NOTUM, LRRN4, KISS1R, H2AB3, AP1M2, GJB3, MANEAL, LSR, PROC, CD70, KCTD14, S100A2, MAD2L2, PDZD4,
TERT, LARGE2, PDZK1IP1, CITED4, UGT2B7, TMEM52, ZBED10P, NBEAP3, TP73, CSPG5, BRSK2, AC007325.4, PKP3, KIAA0319, CA10, HOXD11, CRYBG2, GALNT14, NCOR1P1, CNFN, PAX2, NEUROG2, RHEBL1, LY6K, PRSS22,
RTN4R, SERPINA6, MT1JP, ARHGEF16, ZIC2, CCNO, NETO1, WFDC2, CDT1, STRA13, CAMSAP3, RAP1GAP, PKMYT1, PHF21B, SPINT2, USP43, FAM241B, MT1XP1, DLL3, BEGAIN, CAPSL, ADGRB1, HUS1B, CLPSL2, KRT32,
ITPKA, MATN4, LRTM2, RAB19, SHISA8, KIF2C, GAD1, IRX2-DT, RP13-726E6.2, MYBL2, HSD17B10, TRAIP, ZBED2, ENO1, OTX1, NUDT1, RARRES2P6, MAPK8IP2, ACTR5, ZNF593, FBXL16, PQBP1, RBFA, CDC42BPG, FAHD2B,
RIPK4, TRIM7, C11orf86, GPRIN1, OR2B6, SEPTIN14P12, E2F1, DLX1, SYNGR4, KIRREL2, RIMS3, MT2A, SLC48A1, CLDN9, CFAP90, HENMT1, MT1E, HMSD, UCN2, NRG2, TMEM191B, RPS6KA1, RHOV, CYC1, DDX27,
KHDC1L, NCAPH2, CFAP73, RBM11, KLF14, BCL2L12, SYP, F12, GPR3, UBE2S, APOBEC3B, FAM81A, HNF1B, NSUN5, IL22RA1, CHMP1A, NELFCD, BAIAP2L1, TUBB7P, GPRC5D, CORT, LBX1, MCIDAS, H2AB2, FAM43B,
LHX1, TUBB8, TOMM40, FAM25A, IGFL1, GALR2, CTSV, MAP7, GLTPD2, RECQL4, CFAP144, NMU, SUV39H1, BP-2171C21.4, PRR5-ARHGAP8, KRT16, C19orf33, CIB2, ADM5, RP11-501C14.7, ADRM1, FAM209A, DUSP9, E2F2, SPATA33,
LRRC61, ASPNAT, SFN, IFNLR1, DISP3, PRKCZ, DBNDD2, UBE2C, AUNIP, EGR4, HSD11B2, DRC10, DMKN, GSS, TIMM17B, TGM4, SPDEF, STK32C, TRIML1, SYNGR3, PLEKHG4B, ROPN1L, HES6, ELFN1, PAFAH1B3,
XK, EPHA6, GRIN2C, TK1, PDF, LA16C-60H5.7, KCNK7, HSPBP1, HOXC13, S100A6, PADI1, CDK5RAP1, RRP1, CLPTM1L, POU5F1, MISP, RP4-800M22.1, CTNNBL1, BOP1, SNRPB, ACOT1, ATAD3B, LAGE3, GJB7, MTG2,
ADORA1, H2AX, PIMREG, GRB7, ABCC6P2, DHDH, OR2W6P, KRT18, SLCO4A1, WDR62, OVOL2, SAC3D1, EBI3, F8A1, WRAP53, ATAD3A, IDH3B, ACD, PRPF6, PLP2, MVD, KAAG1, CDCA5, CCNE1, ECI1,
BRD9, TIGD3, ORC1, B4GALNT1, SMIM45, HMGB2P1, UQCRC1, PAQR4, TTC9B, SLC29A2, CATSPERQ, CITED1, HMCES, CYP4F29P, ADISSP, ERI3, KRTAP2-4, TRIP13, AC004556.1, CENPV, RHOF, LLGL2, CTD-2124B8.2, ACAA2, DDX19B,
PPFIA3, FOXRED1, RRP9, ALYREF, KRTDAP, RP11-109N23.6, RFC2, CTAGE8, TSEN54, AURKAIP1, GPKOW, DNAAF3, PEMT, CDC20, DKKL1, WWOX, DNAI1, NOC2L, COL26A1, MRPS15, RP5-1073F15.1, EEF1A2, TEDC2, TTC23L, GREP1
